Set: factorindependent
Species: Homo sapiens
Database: Harmonizome dataset GeneRIF Biological Term Annotations
Set type: biological term
Association: gene-biological term associations from literature-supported statements describing functions of genes
Measurement: association by literature curation

Genes (11):
GP5 ATF2 CCN6 F7 HRAS PAWR GP9 BCL2L1 MPL MAP4K1 RPS6KA6
